# positive regulation of gastric acid secretion (GO:0060454)

Organism: Mus musculus
Source: miEAA, GO Annotations indirect mature

microRNAs (5):
mmu-miR-34b-5p, mmu-miR-425-5p, mmu-miR-19b-3p, mmu-miR-17-5p, mmu-miR-30e-5p
